mRNA 3'-UTR binding (part 2 of 2)
Homo sapiens, Gene Ontology annotations

Binding to a 3' untranslated region of an mRNA molecule.

Identifier: GO:0003730
Synonyms: mRNA 3' UTR binding
Parent terms: is a mRNA binding
Child terms with annotated genes: mRNA 3'-UTR AU-rich region binding (31)
Aspect: molecular function
Evidence codes: IBA biological aspect of ancestor; IDA direct assay; IEA electronic annotation; IGI genetic interaction; IMP mutant phenotype; ISS sequence or structural similarity; NAS non-traceable author statement; TAS traceable author statement

Genes annotated directly, continued:
- MIR93: enables, IDA (has input CXCL8; occurs in myometrial cell; part of miRNA-mediated post-transcriptional gene silencing) PMID:22556343; IDA (has input F3; occurs in myometrial cell; part of miRNA-mediated post-transcriptional gene silencing) PMID:22556343; IDA (has input RYR2; occurs in cardiac atrium; part of miRNA-mediated post-transcriptional gene silencing; occurs in cardiac muscle cell) PMID:25389315; IDA (has input ABCA1; part of miRNA-mediated post-transcriptional gene silencing) PMID:25785043; 1 more
- MIR134: enables, IDA (has input KCNH2; part of miRNA-mediated post-transcriptional gene silencing) PMID:27558843
- MIR501: enables, IDA (has input DKK1; part of miRNA-mediated post-transcriptional gene silencing; part of positive regulation of canonical Wnt signaling pathway) PMID:27846906; IDA (has input GSK3B; part of miRNA-mediated post-transcriptional gene silencing; part of positive regulation of canonical Wnt signaling pathway) PMID:27846906; IDA (has input NKD1; part of miRNA-mediated post-transcriptional gene silencing; part of positive regulation of canonical Wnt signaling pathway) PMID:27846906
- MIR186 (microRNA 186): enables, IDA (part of miRNA-mediated post-transcriptional gene silencing; has input NCSTN; causally upstream of negative regulation of amyloid-beta formation) PMID:25100943; IDA (has input ABCB1; part of miRNA-mediated post-transcriptional gene silencing) PMID:26626440; IDA (part of miRNA-mediated post-transcriptional gene silencing; has input MAPT) PMID:27714074
- MIR30A: enables, IDA (part of miRNA-mediated post-transcriptional gene silencing; has input GJA1) PMID:31678166
- RNF20: enables, IDA PMID:19575011; IEA
- DDX5: enables, IDA PMID:23788676
- MIR650: enables, IDA (part of miRNA-mediated post-transcriptional gene silencing; has input PPP2CA) PMID:30927143
- MIR27A: enables, IDA (has input SMAD5; part of miRNA-mediated gene silencing by mRNA destabilization; occurs in granulosa cell) PMID:26400397; IDA (has input PPARG; part of miRNA-mediated post-transcriptional gene silencing) PMID:27910957; IDA (part of miRNA-mediated gene silencing by inhibition of translation; has input GSK3B) PMID:28122350
- MIR9-1: enables, IDA (part of miRNA-mediated post-transcriptional gene silencing; has input ITGB1) PMID:23530058; IDA (has input ABCB1; part of miRNA-mediated post-transcriptional gene silencing) PMID:28260112; IDA (has input NFKB1; part of miRNA-mediated post-transcriptional gene silencing) PMID:19289835; IDA (has input PPARA; part of miRNA-mediated post-transcriptional gene silencing) PMID:25592151; 1 more
- MIR1298: enables, IDA (has input GJA1; occurs in vascular associated smooth muscle cell; part of miRNA-mediated post-transcriptional gene silencing) PMID:26025955
- MIR551A: enables, IDA (part of miRNA-mediated post-transcriptional gene silencing; has input PTK2) PMID:30670568
- MIR24-1: enables, IDA (part of miRNA-mediated post-transcriptional gene silencing; has input NCSTN; causally upstream of negative regulation of amyloid-beta formation) PMID:25100943; IDA (has input SCN5A; part of miRNA-mediated post-transcriptional gene silencing) PMID:29457789
- MIR769: enables, IDA (part of miRNA-mediated post-transcriptional gene silencing; has input GSK3B) PMID:27470346
- MIR147A: enables, IDA (part of miRNA-mediated post-transcriptional gene silencing; part of negative regulation of amyloid precursor protein biosynthetic process; has input APP) PMID:21982160
- MIR508 (microRNA 508): enables, IDA (has input ABCB1; part of miRNA-mediated post-transcriptional gene silencing) PMID:23893241; IDA (has input POLR1H; part of miRNA-mediated post-transcriptional gene silencing) PMID:23893241; IDA (part of miRNA-mediated post-transcriptional gene silencing; has input NFKB1) PMID:26801246
- UTP23: enables, IDA PMID:16213212
- HNRNPA2B1: enables, IDA PMID:10567417; IBA
- MIR499A: enables, IDA (has input CACNB2; occurs in cardiac atrium; part of miRNA-mediated gene silencing by inhibition of translation) PMID:28239561
- PABPC1: enables, IDA PMID:16126846; IBA
- MIR675: enables, IDA (has input PPARA; occurs in hepatocyte; part of miRNA-mediated post-transcriptional gene silencing) PMID:31574452
- TUT1: enables, IDA PMID:21102410
- PARN: enables, TAS PMID:9736620
- MIR20A: enables, IDA (has input PPARG; part of miRNA-mediated post-transcriptional gene silencing) PMID:21743293; IDA (has input BAMBI; part of miRNA-mediated post-transcriptional gene silencing) PMID:21743293; IDA (has input CRIM1; part of miRNA-mediated post-transcriptional gene silencing) PMID:21743293; IDA (part of miRNA-mediated post-transcriptional gene silencing; part of negative regulation of amyloid precursor protein biosynthetic process; has input APP) PMID:21982160; 2 more
- MIR98: enables, IDA (has input PGRMC1; part of miRNA-mediated post-transcriptional gene silencing) PMID:22492871; IDA (part of miRNA-mediated post-transcriptional gene silencing; has input CYP19A1) PMID:22492871; IDA (has input BMP2; part of miRNA-mediated gene silencing by mRNA destabilization; occurs in mesenchymal stem cell of the bone marrow) PMID:27860183; IDA (has input IL6; occurs in peripheral blood mononuclear cell; part of miRNA-mediated post-transcriptional gene silencing) PMID:31886314
- TARDBP (TAR DNA binding protein): enables, IDA PMID:17481916
- MIR105-1: enables, IDA (part of miRNA-mediated post-transcriptional gene silencing; has input TJP1) PMID:24735924
- MIR326: enables, IDA (has input ABCC1; part of miRNA-mediated post-transcriptional gene silencing) PMID:25714665
- MIR338 (microRNA 338): enables, IDA (part of miRNA-mediated post-transcriptional gene silencing; has input ADAM17) PMID:26617808
- MIR29B1: enables, IDA (part of miRNA-mediated post-transcriptional gene silencing; has input BACE1) PMID:18434550; IDA (has input IL32; part of miRNA-mediated post-transcriptional gene silencing) PMID:23729669; IDA (has input KCNA5; occurs in smooth muscle cell of the pulmonary artery; part of miRNA-mediated post-transcriptional gene silencing) PMID:31553627
- MIR130B: enables, IDA (part of miRNA-mediated post-transcriptional gene silencing; has input ITGB1) PMID:24498407
- MIR181B1: enables, IDA (part of miRNA-mediated post-transcriptional gene silencing; has input GRIA2) PMID:18184693; IDA (part of miRNA-mediated post-transcriptional gene silencing; has input VSNL1) PMID:18184693
- MIR125A (microRNA 125a): enables, IDA (has input IL16; part of negative regulation of interleukin-16 production; occurs in monocyte; part of miRNA-mediated post-transcriptional gene silencing) PMID:30089723
- MIR335: enables, IDA (has input EPHA4; part of miRNA-mediated post-transcriptional gene silencing) PMID:28795314
- MIR92A1 (microRNA 92a-1): enables, IDA (has input BMPR2; occurs in smooth muscle cell of the carotid artery; part of miRNA-mediated post-transcriptional gene silencing) PMID:24378993
- MIR497: enables, IDA (has input APP; part of miRNA-mediated gene silencing by inhibition of translation) PMID:26440600; IDA (has input BACE1; part of miRNA-mediated gene silencing by inhibition of translation) PMID:26440600; IDA (part of miRNA-mediated post-transcriptional gene silencing; has input APP) PMID:32069773
- CARHSP1: enables, IDA PMID:21078874; IBA
- RBMS3: enables, IBA; IEA
- ZAR1: enables, ISS; IBA; ISS (part of oocyte maturation) PMID:31598710; ISS PMID:36264786
- MIR384: enables, IDA (has input CACNA1C; part of miRNA-mediated post-transcriptional gene silencing) PMID:30241939
- MIR148B: enables, IDA (has input NRAS; part of miRNA-mediated gene silencing by inhibition of translation) PMID:23233531; IDA (has input ITGA5; part of miRNA-mediated post-transcriptional gene silencing) PMID:23233531; IDA (has input CSF1; part of miRNA-mediated post-transcriptional gene silencing) PMID:23233531; IDA (has input PIK3CA; part of miRNA-mediated gene silencing by inhibition of translation) PMID:23233531; 1 more
- MIR451A: enables, IDA (has input ABCB1; part of miRNA-mediated post-transcriptional gene silencing) PMID:18645025
- FMR1: enables, IDA PMID:17417632; IBA; IEA
- MIR296: enables, IDA (part of miRNA-mediated post-transcriptional gene silencing; has input NGFR) PMID:27927008; IDA (part of miRNA-mediated post-transcriptional gene silencing; has input CASP8) PMID:27927008
- MIR3173: enables, IDA (part of miRNA-mediated post-transcriptional gene silencing; has input PTK2) PMID:29066351
- MIR138-1 (microRNA 138-1): enables, IDA (part of miRNA-mediated gene silencing by inhibition of translation; has input PTK2; occurs in mesenchymal stem cell of the bone marrow) PMID:21444814
- MIR125B1: enables, IDA (has input BMPR1B; occurs in mesenchymal stem cell of the bone marrow; part of miRNA-mediated gene silencing by mRNA destabilization) PMID:28214897
- MIR17: enables, IDA (part of miRNA-mediated post-transcriptional gene silencing; part of negative regulation of amyloid precursor protein biosynthetic process; has input APP) PMID:21982160; IDA (has input BMP2; part of miRNA-mediated gene silencing by inhibition of translation; occurs in mesenchymal stem cell of adipose tissue) PMID:23399447; IDA (has input BMPR2; occurs in smooth muscle cell of the carotid artery; part of miRNA-mediated post-transcriptional gene silencing) PMID:24378993; IDA (has input ABCA1; part of miRNA-mediated post-transcriptional gene silencing) PMID:25785043
- MIR99B: enables, IDA (part of miRNA-mediated post-transcriptional gene silencing; has input GSK3B) PMID:26315788
- CIRBP: enables, IDA PMID:11574538; IDA PMID:16513844
- RPL5: enables, IDA PMID:16213212
- MIR361: enables, IDA (part of miRNA-mediated post-transcriptional gene silencing; has input BACE1; occurs in neuron) PMID:31601077
- MIR155: enables, IDA (has input NR1H3; part of miRNA-mediated post-transcriptional gene silencing) PMID:27746237
- MIR219A1: enables, IDA (part of miRNA-mediated post-transcriptional gene silencing; has input TTBK1; occurs in brain; part of miRNA-mediated post-transcriptional gene silencing; has input GSK3B) PMID:30556160
- PCBP4: enables, IDA PMID:20817677
- MIR195: enables, IDA (part of miRNA-mediated post-transcriptional gene silencing; has input INSR; occurs in liver; part of negative regulation of insulin receptor signaling pathway) PMID:25240198; IDA (has input APP; part of miRNA-mediated gene silencing by inhibition of translation) PMID:26440600; IDA (has input BACE1; part of miRNA-mediated gene silencing by inhibition of translation) PMID:26440600
- MIR33B: enables, IDA (has input ABCA1; occurs in liver; part of miRNA-mediated post-transcriptional gene silencing) PMID:20466882
- MIR30D: enables, IDA (has input KCNJ3; part of miRNA-mediated post-transcriptional gene silencing; occurs in regular atrial cardiac myocyte) PMID:27180889
- RPS7: enables, IDA PMID:16213212
- MIR519D: enables, IDA (has input EPHA4; part of miRNA-mediated post-transcriptional gene silencing; part of negative regulation of ephrin receptor signaling pathway) PMID:29093007
- MIR15A: enables, IDA (has input APP; part of miRNA-mediated gene silencing by inhibition of translation) PMID:26440600; IDA (has input BACE1; part of miRNA-mediated gene silencing by inhibition of translation) PMID:26440600
- MIR21: enables, IDA (has input BMPR2; part of miRNA-mediated post-transcriptional gene silencing) PMID:19578724; IDA (has input BCL2) PMID:21376256; IDA (has input PPARA; part of miRNA-mediated gene silencing by inhibition of translation; occurs in liver) PMID:21562928; IDA (has input PPARA; part of miRNA-mediated post-transcriptional gene silencing; occurs in epithelial cell of proximal tubule) PMID:31611175
- MIR495: enables, IDA (has input ABCB1; part of miRNA-mediated gene silencing by inhibition of translation) PMID:28411377
- MIR506: enables, IDA (has input PPARA; part of miRNA-mediated post-transcriptional gene silencing) PMID:22036718
- MIR19A: enables, IDA (has input BMPR2; occurs in smooth muscle cell of the carotid artery; part of miRNA-mediated post-transcriptional gene silencing) PMID:24378993
- MIR130A: enables, IDA (has input PPARG; occurs in macrophage; part of miRNA-mediated post-transcriptional gene silencing) PMID:26398698; IDA (has input SMAD4; part of miRNA-mediated gene silencing by mRNA destabilization) PMID:30741461; IDA (has input PPARG; part of miRNA-mediated post-transcriptional gene silencing) PMID:31368668
- ELAVL2: enables, TAS PMID:8158249; IEA
- IGF2BP3: enables, IDA PMID:20080952; IBA; IEA
- AUH: enables, IDA PMID:7892223
- MIR210: enables, IDA (has input BMP2; part of miRNA-mediated gene silencing by mRNA destabilization) PMID:29944867
- MIR29A (microRNA 29a): enables, IDA (part of miRNA-mediated post-transcriptional gene silencing; has input BACE1) PMID:18434550; IDA (has input CBL; part of positive regulation of epidermal growth factor receptor signaling pathway) PMID:25058496; IDA (part of miRNA-mediated post-transcriptional gene silencing; has input ITGB1) PMID:26903137; IDA (part of miRNA-mediated post-transcriptional gene silencing; has input CLDN1) PMID:28342862
- TP53: enables, IDA PMID:16213212
- TIAL1: enables, IDA (has input YAP1; part of positive regulation of hippo signaling) PMID:33203680; IEA
- MIR128-1: enables, IDA (has input EPHB2; part of miRNA-mediated gene silencing by inhibition of translation) PMID:23835497; IDA (has input EPHB1; part of miRNA-mediated post-transcriptional gene silencing) PMID:23835497; IDA (has input ABCA1; occurs in epithelial cell; occurs in liver; part of miRNA-mediated post-transcriptional gene silencing) PMID:23990020; IDA (has input ABCG1; occurs in epithelial cell; occurs in liver; part of miRNA-mediated post-transcriptional gene silencing) PMID:23990020; 2 more
- MIR3619: enables, IDA (has input KCNH2; part of miRNA-mediated post-transcriptional gene silencing) PMID:27558843
- MIR127: enables, IDA (part of miRNA-mediated post-transcriptional gene silencing; has input SCARB2; occurs in fibroblast) PMID:25584808
- MIR208B: enables, IDA (has input CACNB2; occurs in regular atrial cardiac myocyte; part of miRNA-mediated post-transcriptional gene silencing) PMID:27545043; IDA (has input CACNA1C; occurs in regular atrial cardiac myocyte; part of miRNA-mediated post-transcriptional gene silencing) PMID:27545043
- MIR193B: enables, IDA (has input APP; part of miRNA-mediated post-transcriptional gene silencing) PMID:25119742
- MIR298: enables, IDA (part of miRNA-mediated post-transcriptional gene silencing; has input APP; occurs in brain; part of negative regulation of amyloid precursor protein biosynthetic process) PMID:31942037; IDA (part of miRNA-mediated post-transcriptional gene silencing; has input BACE1; occurs in brain; causally upstream of negative regulation of amyloid-beta formation) PMID:31942037
- MIR448: enables, IDA (has input SCN5A; occurs in ventricular cardiac muscle cell; part of miRNA-mediated post-transcriptional gene silencing) PMID:33108349
- MIR153-1: enables, IDA (part of miRNA-mediated post-transcriptional gene silencing; part of negative regulation of amyloid precursor protein biosynthetic process; has input APP) PMID:21982160; IDA (part of miRNA-mediated post-transcriptional gene silencing; has input APP; occurs in brain) PMID:22733824
- DND1: enables, IDA PMID:18155131
- MIR15B: enables, IDA (occurs in endothelial cell of umbilical vein; part of miRNA-mediated post-transcriptional gene silencing; has input KDR) PMID:23688497; IDA (part of miRNA-mediated gene silencing by inhibition of translation; has input INSR; occurs in liver; part of negative regulation of insulin receptor signaling pathway) PMID:26179126; IDA (has input BACE1; part of miRNA-mediated gene silencing by inhibition of translation) PMID:26440600; IDA (part of miRNA-mediated post-transcriptional gene silencing; has input CHUK) PMID:29961672; 2 more
- MIRLET7I: enables, IDA (has input TLR4; occurs in cholangiocyte; part of miRNA-mediated gene silencing by inhibition of translation) PMID:17660297
- MIR455: enables, IDA (part of miRNA-mediated post-transcriptional gene silencing; has input NCSTN; causally upstream of negative regulation of amyloid-beta formation) PMID:25100943; IDA (part of miRNA-mediated post-transcriptional gene silencing; has input APP; occurs in neuron; part of negative regulation of amyloid precursor protein biosynthetic process) PMID:31181293
- MIR185: enables, IDA (has input EPHB2; occurs in B cell; part of miRNA-mediated post-transcriptional gene silencing) PMID:24803541; IDA (part of miRNA-mediated post-transcriptional gene silencing; has input AGER) PMID:26316588; IDA (has input ABCC1; part of miRNA-mediated post-transcriptional gene silencing; part of negative regulation of transmembrane transport) PMID:27906433
- MIR193A: enables, IDA (part of miRNA-mediated post-transcriptional gene silencing; part of DNA damage response; has input PSEN1; occurs in urinary bladder) PMID:25542424
- CELF1 (CUGBP Elav-like family member 1): enables, IDA (has input HMOX1; part of post-transcriptional gene silencing) PMID:30508596; IBA; ISS (has input HMOX1; occurs in cardiac myoblast; part of post-transcriptional gene silencing) PMID:30508596
- MIR204: enables, IDA (has input EPHB2; part of miRNA-mediated post-transcriptional gene silencing; has input SOX4; part of miRNA-mediated post-transcriptional gene silencing) PMID:23204229
- MIR6086: enables, IDA (part of miRNA-mediated gene silencing by inhibition of translation; has input CDH5; occurs in endothelial cell of umbilical vein) PMID:22142236
- MIR493 (microRNA 493): enables, IDA (part of miRNA-mediated post-transcriptional gene silencing; has input FZD4; part of negative regulation of cell migration) PMID:22057916; IDA (part of miRNA-mediated post-transcriptional gene silencing; part of negative regulation of cell migration; has input RHOC) PMID:22057916
- MIR323A: enables, IDA (part of miRNA-mediated post-transcriptional gene silencing; part of negative regulation of amyloid precursor protein biosynthetic process; has input APP) PMID:21982160
- MIR486-1: enables, IDA (has input BMP2; part of miRNA-mediated post-transcriptional gene silencing) PMID:24778011
- MIR223 (microRNA 223): enables, IDA (has input NLRP3; occurs in macrophage; part of miRNA-mediated gene silencing by mRNA destabilization; part of inflammatory response) PMID:34637033
- MIR106B: enables, IDA (has input CXCL8; occurs in myometrial cell; part of miRNA-mediated post-transcriptional gene silencing) PMID:22556343; IDA (has input F3; occurs in myometrial cell; part of miRNA-mediated post-transcriptional gene silencing) PMID:22556343
- MIR608: enables, IDA (has input DDA1; occurs in macrophage) PMID:31002141
- MIR96: enables, IDA (has input UniProtKB:Q45QN5; part of miRNA-mediated post-transcriptional gene silencing) PMID:25071021
- MIR101-1: enables, IDA (part of miRNA-mediated post-transcriptional gene silencing; causally upstream of negative regulation of amyloid precursor protein catabolic process; has input RANBP9; occurs in hippocampal neuron) PMID:24592211; IDA (has input ZEB2; part of miRNA-mediated post-transcriptional gene silencing) PMID:30692230

Genes annotated directly: enables, IBA (24):
ANGEL1, BOLL, CELF2, CSDC2, DAZAP1, FUBP1, FUBP3, FXR2, HNRNPA1, HNRNPA1L2, HNRNPA1L3, HNRNPA3, KHSRP, LRPPRC, PABPC1L, PABPC1L2A, PABPC3, PABPC4, PABPC4L, PABPC5, RBM44, RBMS1, RBMS2, SECISBP2L

Genes annotated directly: enables, IEA (7):
ELAVL3, FUS, NHP2, NOVA1, REDIC1, TAF15, ZFP36

Genes annotated directly: enables, ISS; IEA (4):
RBM4, RC3H1, TIA1, ZC3H12A

Genes annotated directly: enables, IEA; IBA (8):
DAZ1, CPEB1, DAZ2, DAZL, DAZ4, CPEB2, DAZ3, CPEB4

Complexes and other annotated entities (9):
- hsa-miR-124-3p: enables, IDA (part of miRNA-mediated post-transcriptional gene silencing; has input ITGB1) PMID:21112327; IDA (part of miRNA-mediated post-transcriptional gene silencing; has input ITGB1) PMID:22085528; IDA (part of miRNA-mediated post-transcriptional gene silencing; has input CCN2) PMID:22085528; IDA (part of miRNA-mediated post-transcriptional gene silencing; has input RHOG) PMID:22085528; 4 more
- hsa-miR-23b-3p: enables, IDA (part of miRNA-mediated post-transcriptional gene silencing; has input SRC; occurs in prostate gland; part of miRNA-mediated post-transcriptional gene silencing; has input AKT2) PMID:23074286; IDA (part of miRNA-mediated post-transcriptional gene silencing; has input ADAM10; occurs in monocyte) PMID:31780861
- piR-55490: enables, IDA (has input MTOR) PMID:26408181
- LSM1-7 complex: enables, NAS PMID:19628699
- hsa-miR-224-5p: enables, IDA (has input SMAD4; part of miRNA-mediated gene silencing by mRNA destabilization) PMID:23922662; IDA (part of miRNA-mediated post-transcriptional gene silencing; has input FZD5) PMID:27323393
- hsa-miR-155-5p: enables, IDA (has input RUNX2; part of miRNA-mediated post-transcriptional gene silencing) PMID:20427544; IDA (has input SMAD1; part of miRNA-mediated gene silencing by mRNA destabilization; has input SMAD5; part of miRNA-mediated gene silencing by mRNA destabilization; has input HIVEP2) PMID:20427544; IDA (part of miRNA-mediated post-transcriptional gene silencing; has input PPP2CA) PMID:21806946; IDA (has input RELA; part of miRNA-mediated post-transcriptional gene silencing) PMID:26934326; 1 more
- hsa-miR-6087: enables, IDA (has input ENG; part of miRNA-mediated gene silencing by inhibition of translation; occurs in endothelial cell of umbilical vein) PMID:22142236
- GAIT complex: enables, IDA PMID:15479637
- hsa-miR-7-5p: enables, IDA (has input INSR; occurs in neuron; part of miRNA-mediated post-transcriptional gene silencing; has input IRS2; occurs in neuron) PMID:31501273

Further genes annotated to more specific terms (15):
AGO2, APOBEC1, ARID5A, CPSF1, EXOSC4, EXOSC7, EXOSC8, EXOSC9, HNRNPA0, HNRNPD, ILF3, MEX3D, NUDT21, ZFP36L1, ZFP36L2
